GO term: calcium-dependent protein kinase inhibitor activity
Species: Gallus gallus
Database: Gene Ontology annotations
Description: Binds to and stops, prevents or reduces the activity of a calcium-dependent protein kinase.
Identifier: GO:0008427
Parent terms: is a calcium-dependent protein kinase regulator activity; is a protein serine/threonine kinase inhibitor activity
Aspect: molecular function
Evidence codes: IBA biological aspect of ancestor; IEA electronic annotation

Genes annotated directly (2):
- CIB1 (calcium and integrin binding family member 1): enables, IEA
- CAMK2N1 (calcium/calmodulin dependent protein kinase II inhibitor 1): enables, IBA
